MP_ABNORMAL_MACROPHAGE_ACTIVATION_INVOLVED_IN_IMMUNE_RESPONSE
Mus musculus, MSigDB 2026.2.Mm, Mammalian Phenotype Ontology

anomaly in the process in which a change in response and behavior of a macrophage results from exposure to a cytokine, chemokine, cellular ligand, or soluble factor, leading to the initiation or perpetuation of an immune response

Exact source: MP:0011075

Members (18):
Npffr2, Il18bp, Ighg2c, Il1rl2, Tnfaip8l2, Il36g, Il4ra, Slfn9, Jmjd6, Ptgdr, Ifih1, Pgam5, Dusp11, Dusp2, Ddit3, Prf1, Mmp25, Tmem106a
